microRNA set: GNB4
Species: Homo sapiens
Database: miEAA, miRTarBase mature

microRNAs (27):
hsa-miR-124-3p hsa-miR-1304-3p hsa-miR-1307-3p hsa-miR-143-5p hsa-miR-155-5p hsa-miR-21-5p hsa-miR-218-5p hsa-miR-224-5p hsa-miR-27b-3p hsa-miR-29c-3p hsa-miR-4284 hsa-miR-4638-5p hsa-miR-4729 hsa-miR-4772-3p hsa-miR-5001-3p hsa-miR-5693 hsa-miR-5698 hsa-miR-633 hsa-miR-6499-3p hsa-miR-6741-3p hsa-miR-6778-3p hsa-miR-6791-3p hsa-miR-6829-3p hsa-miR-6836-3p hsa-miR-6890-3p
hsa-miR-891a-3p hsa-miR-93-5p
